Gene list: L-alanine transmembrane transporter activity
Species: Homo sapiens
Database: Harmonizome dataset GO Molecular Function Annotations 2025
Description: Catalysis of the transfer of L-alanine from one side of a membrane to the other. L-alanine is the L-enantiomer of 2-aminopropanoic acid. (Gene Ontology, GO_0015180)
Link: http://amigo.geneontology.org/amigo/term/GO:0015180
Set type: molecular function
Association: gene-molecular function associations from curated gene annotations
Measurement: association by literature curation

Genes (9):
- SFXN1 (sideroflexin 1)
- SLC1A4 (solute carrier family 1 member 4)
- SLC36A1 (solute carrier family 36 member 1)
- SLC36A2 (solute carrier family 36 member 2)
- SLC36A3 (solute carrier family 36 member 3)
- SLC36A4 (solute carrier family 36 member 4)
- SLC38A3 (solute carrier family 38 member 3)
- SLC3A2 (solute carrier family 3 member 2)
- SLC7A8 (solute carrier family 7 member 8)
